microRNA set: UCGAUGC
Species: Gallus gallus
Database: miEAA, miRBase Seed family mature

microRNAs (1):
gga-miR-1559-5p
